pik3cg
Danio rerio, FishEnrichr library GO Biological Process 2018

Set type: genes annotated to a Gene Ontology biological process

Genes (53):
- pimr136 (Pim proto-oncogene, serine/threonine kinase, related 136)
- camkvb (CaM kinase like vesicle associated b)
- brsk2b (BR serine/threonine kinase 2b)
- aak1a (AP2 associated kinase 1a)
- nim1ka (NIM1 serine/threonine protein kinase a)
- acvr1l (activin A receptor, type 1 like)
- cdk12 (cyclin dependent kinase 12)
- pimr134 (Pim proto-oncogene, serine/threonine kinase, related 134)
- ttbk1a (tau tubulin kinase 1a)
- akt3a (AKT serine/threonine kinase 3a)
- pimr138 (Pim proto-oncogene, serine/threonine kinase, related 138)
- cdk14 (cyclin dependent kinase 14)
- cdk16 (cyclin dependent kinase 16)
- ttbk1b (tau tubulin kinase 1b)
- LOC796099 (serine/threonine-protein kinase pim-1-like)
- pimr130 (Pim proto-oncogene, serine/threonine kinase, related 130)
- pimr142 (Pim proto-oncogene, serine/threonine kinase, related 142)
- camkva (CaM kinase like vesicle associated a)
- pimr147 (Pim proto-oncogene, serine/threonine kinase, related 147)
- wnk2 (WNK lysine deficient protein kinase 2)
- cdk19 (cyclin dependent kinase 19)
- prpf4bb (pre-mRNA processing factor 4Bb)
- pimr133 (Pim proto-oncogene, serine/threonine kinase, related 133)
- wnk4b (WNK lysine deficient protein kinase 4b)
- prpf4ba (pre-mRNA processing factor 4Ba)
- camk2a (calcium/calmodulin dependent protein kinase II alpha)
- pimr144 (Pim proto-oncogene, serine/threonine kinase, related 144)
- stk38a (serine/threonine kinase 38a)
- pimr139 (Pim proto-oncogene, serine/threonine kinase, related 139)
- pik3cd (phosphatidylinositol-4,5-bisphosphate 3-kinase, catalytic subunit delta)
- uhmk1 (U2AF homology motif (UHM) kinase 1)
- pimr140 (Pim proto-oncogene, serine/threonine kinase, related 140)
- pimr145 (Pim proto-oncogene, serine/threonine kinase, related 145)
- yes1 (YES proto-oncogene 1, Src family tyrosine kinase)
- camk1da (calcium/calmodulin dependent protein kinase IDa)
- cdk10 (cyclin dependent kinase 10)
- pimr148 (Pim proto-oncogene, serine/threonine kinase, related 148)
- si:ch211-255p10
- chek1 (checkpoint kinase 1)
- pimr131 (Pim proto-oncogene, serine/threonine kinase, related 131)
- LOC101883541 (serine/threonine-protein kinase pim-1)
- pimr141 (Pim proto-oncogene, serine/threonine kinase, related 141)
- brsk2a (BR serine/threonine kinase 2a)
- cdc7 (cell division cycle 7 homolog (S. cerevisiae))
- aak1b (AP2 associated kinase 1b)
- pimr135 (Pim proto-oncogene, serine/threonine kinase, related 135)
- pimr132 (Pim proto-oncogene, serine/threonine kinase, related 132)
- si:ch211-165a10
- glyctk (glycerate kinase)
- cdk15 (cyclin dependent kinase 15)
- cdk13 (cyclin dependent kinase 13)
- pimr146 (Pim proto-oncogene, serine/threonine kinase, related 146)
- camk1db (calcium/calmodulin dependent protein kinase IDb)
